Set: GAPDHS
Species: Homo sapiens
Database: Harmonizome dataset Pathway Commons Protein-Protein Interactions
Description: glyceraldehyde-3-phosphate dehydrogenase, spermatogenic. This gene encodes a protein belonging to the glyceraldehyde-3-phosphate dehydrogenase family of enzymes that play an important role in carbohydrate metabolism. Like its somatic cell counterpart, this sperm-specific enzyme functions in a nicotinamide adenine dinucleotide-dependent manner to remove hydrogen and add phosphate to glyceraldehyde 3-phosphate to form 1,3-diphosphoglycerate. During spermiogenesis, this enzyme may play an important role in regulating the switch between different energy-producing pathways, and it is required for sperm motility and male fertility. [provided by RefSeq, Jul 2008] (NCBI Entrez Gene Database, 26330)
Link: http://www.ncbi.nlm.nih.gov/gene/26330
Set type: interacting protein
Association: protein-protein associations from low-throughput or high-throughput protein-protein interaction data
Measurement: association by data aggregation

Genes (12):
APP, CDKN2B, DCD, EEF1A1, MDM2, NTHL1, RPL11, RPL5, RPS20, SH3BP4, TUBA1C, TUBB1
